Organism: Danio rerio
Source: Gene Ontology annotations
Aspect: biological process
Evidence codes: IMP mutant phenotype

Genes annotated directly (1):
- ulk2 (unc-51 like autophagy activating kinase 2): acts upstream of or within, IMP PMID:25329151

GO term: dendrite arborization
The process in which the anatomical structures of a dendritic tree are generated and organized into dendritic branches.
Identifier: GO:0140059
Parent terms: is a dendrite morphogenesis; is a neuron projection arborization
